BICRA (BRD4 interacting chromatin remodeling complex associated protein) (part 3 of 3)
Homo sapiens, GTRD 20.06

Method: at least one ChIP-seq meta-cluster of the factor in the promoter, -1000 to +100 bp from the transcription start site

Bound genes, continued:
NINJ2 NINJ2-AS1 NINL NIPAL2 NIPBL NIPSNAP2 NIT1 NKAIN1 NKAP NKAPD1 NKAPP1 NKD2 NKG7 NKILA NKIRAS1 NKIRAS2 NKX2-5 NKX6-3 NLE1 NLGN2 NLGN4X NLK NLRC5 NLRP1 NLRP12
NLRP3 NLRP4 NLRX1 NME1 NME1-NME2 NME2 NME4 NME6 NMNAT1 NMT1 NMUR1 NNMT NNT NOC3L NOC4L NOCT NOD1 NOG NOL10 NOL11 NOL12 NOL4L NOL7 NOL8 NOL9
NOM1 NONO NOP10 NOP14 NOP56 NOP9 NORAD NOS1AP NOS3 NOSIP NOTCH1 NOTCH2NLA NOTUM NOX5 NOXA1 NPAS1 NPAT NPC1 NPDC1 NPL NPLOC4 NPM3 NPPA-AS1 NPR1 NPR3
NPSR1-AS1 NPTN NPY1R NQO1-AS1 NR1H2 NR1H3 NR2C1 NR2F1 NR2F1-AS1 NR2F2-AS1 NR2F6 NR3C1 NR3C2 NR4A1 NR4A1AS NR4A2 NR4A3 NR6A1 NRARP NRAV NRBP1 NRDC NREP NRF1 NRG2
NRG4 NRM NRP1 NRROS NRSN2 NRXN1 NRXN2 NRXN3 NSA2 NSD2 NSD3 NSFL1C NSG2 NSL1 NSMAF NSMCE1 NSMCE1-DT NSMCE2 NSMCE3 NSMCE4A NSRP1 NSUN2 NSUN3 NSUN4 NSUN5
NT5C NT5C1A NT5C2 NT5DC2 NTMT1 NTNG2 NTPCR NTRK1 NTRK2 NUAK1 NUB1 NUBP2 NUBPL NUCB2 NUCKS1 NUCLEOLIN NUDT1 NUDT13 NUDT17 NUDT18 NUDT19 NUDT3 NUDT5 NUDT6 NUDT8
NUDT9 NUF2 NUFIP2 NUMA1 NUMBL NUP107 NUP205 NUP43 NUP50 NUP50-DT NUP54 NUP62 NUP85 NUP88 NUTM1 NVL NWD1 NXF1 NXN NXNL2 OAF OARD1 OASL OAZ1 OAZ3
OBI1 OBSCN-AS1 OCEL1 OCIAD1 OCSTAMP ODAD1 ODAD3 ODAD4 ODR4 OGFOD2 OGFRL1 OGT OLA1 OLAH OLFM1 OLFM2 OLFML2A OLFML3 OLIG1 OLR1 OMA1 ONECUT3 OPA1 OPA3 OPLAH
OPN3 OPRL1 OPTN OR10AA1P OR10J6P OR2L5 OR6K6 ORC2 ORC6 ORMDL1 OS9 OSBP2 OSBPL3 OSBPL7 OSBPL8 OSBPL9 OSCAR OSCP1 OSGEPL1 OSGEPL1-AS1 OSGIN1 OSGIN2 OSM OSMR OSR2
OST4 OSTC OSTM1 OTOP2 OTUB1 OTUD3 OTUD5 OTUD7B OVOL1-AS1 OXCT1 OXLD1 OXTR P2RX1 P2RX4 P2RX5 P2RX5-TAX1BP3 P2RY12 P2RY14 P2RY2 P2RY6 P2RY8 P3H2-AS1 P3H4 P4HA1 P4HA2
P4HB P4HTM PAAF1 PABIR1 PABPC4 PABPN1 PACC1 PACRG PACSIN2 PADI2 PAFAH1B1 PAFAH1B3 PAFAH2 PAIP1 PAIP2B PAK1 PAK1IP1 PAK2 PALLD PALM PALS2 PAM PAN2 PAN3 PANK1
PANK1-AS1 PANK2 PANK3 PAQR4 PARAIL PARG PARK7 PARL PARM1 PARN PARP10 PARP12 PARP2 PARP3 PARP4 PARP6 PARP8 PARP9 PARVB PARVG PATZ1 PAWRP1 PAX5 PAX6 PAXBP1
PAXBP1-AS1 PBK PBLD PBRM1 PBX1 PBX2 PBX3 PBX4 PC PCAT7 PCBD2 PCBP1 PCBP1-AS1 PCBP2 PCBP4 PCCA PCDH1 PCDH10 PCDH9 PCDHA4 PCDHB14 PCDHB18P PCDHB5 PCDHB7 PCDHGA10
PCDHGA11 PCDHGB2 PCDHGB7 PCDHGC3 PCED1A PCED1B PCF11 PCID2 PCIF1 PCK2 PCLAF PCMT1 PCMTD2 PCNA PCNP PCNT PCNX1 PCNX2 PCNX3 PCOLCE PCOLCE-AS1 PCSK4 PCSK7 PCTP PCYT1A
PDAP1 PDCD10 PDCD11 PDCD1LG2 PDCD2 PDCD6 PDCD6IP PDCD6IPP2 PDCL PDE1C PDE2A PDE2A-AS1 PDE3B PDE4A PDE5A PDE6D PDE7B-AS1 PDE8A PDGFA PDGFRA PDHA1P1 PDIA3 PDIA4 PDIA6 PDIK1L
PDK2 PDLIM1 PDLIM2 PDLIM4 PDLIM5 PDP1 PDP2 PDPK2P PDPR2P PDRG1 PDS5A PDS5B PDSS1 PDSS2 PDXK PDZD2 PDZD7 PDZD9 PEA15 PEAK1 PEAK3 PEF1 PELI3 PELP1 PELP1-DT
PEMT PER1 PER2 PER3 PERM1 PEX1 PEX10 PEX12 PEX13 PEX14 PEX19 PEX2 PEX3 PEX5 PFDN2 PFDN4 PFDN5 PFKFB3 PFKFB3-AS1 PFKL PFKM PFN1 PFN2 PGAM5 PGAP4
PGBD2 PGBD4 PGBD5 PGCKA1 PGD PGGHG PGLS PGLS-DT PGM1 PGM2 PGM3 PGM5P3-AS1 PGP PGRMC2 PHACTR1 PHAF1 PHAX PHC2 PHC3 PHF1 PHF10 PHF12 PHF13 PHF19 PHF2
PHF20 PHF21A PHF23 PHF3 PHF5A PHF7 PHF8 PHGDH PHIP PHKA2 PHKB PHLDA1 PHLDA2 PHLDB1 PHLDB3 PHLPP1 PHOSPHO1 PHPT1 PHTF1 PHTF2 PHYH PHYKPL PI4KA PIAS2 PIAS3
PICART1 PIDD1 PIERCE1 PIERCE2 PIEZO1 PIEZO2 PIGB PIGBOS1 PIGC PIGK PIGL PIGO PIGO-AS1 PIGQ PIGT PIGU PIGX PIGZ PIH1D2 PIK3AP1 PIK3CA PIK3CA-DT PIK3CB PIK3CD PIK3CD-AS1
PIK3CG PIK3IP1 PIK3R1 PIK3R2 PIK3R3 PIK3R5 PIKFYVE PILRA PIM1 PIM3 PIMREG PINK1 PINX1 PIP4K2B PIP4P2 PIP5K1C PIP5KL1 PIPOX PIRAT1 PISD PITPNA PITPNA-AS1 PITPNB PITPNC1 PITPNM1
PITPNM2 PJA2 PJVK PKD1 PKD1P6 PKIG PKM PKMYT1 PKN1 PKN3 PKP3 PLA2G4C PLA2G4E-AS1 PLAA PLAC8 PLAC9 PLAG1 PLAGL2 PLAU PLAUR PLCB2 PLCB3 PLCD3 PLCG1 PLCH1
PLCL1 PLD1 PLD3 PLD6 PLEC PLEK PLEKHA2 PLEKHA8 PLEKHF1 PLEKHG2 PLEKHG4 PLEKHG5 PLEKHH3 PLEKHJ1 PLEKHM1 PLEKHM2 PLEKHM3 PLEKHN1 PLEKHO1 PLEKHO2 PLK2 PLK3 PLK4 PLOD2 PLOD3
PLP2 PLPP1 PLS1 PLSCR1 PLXDC1 PLXDC2 PLXNA2 PLXNA3 PLXNB3 PMEL PMEPA1 PMFBP1 PMP22 PMPCA PMS1 PMS2 PMS2P7 PNCK PNISR PNKP PNMA1 PNN PNO1 PNPLA1 PNPLA6
PNPT1 PNRC1 PNRC1-DT PNRC2 POC1A POFUT1 POFUT3 POFUT4 POGZ POLA2 POLB POLD1 POLD2 POLD3 POLD4 POLDIP3 POLE POLE2 POLE3 POLE4 POLG POLG-DT POLG2 POLI POLM
POLQ POLR1B POLR1F POLR1H POLR1HASP POLR2B POLR2C POLR2D POLR2E POLR2F-AS1 POLR2G POLR2I POLR2J POLR2J3-UPK3BL2 POLR2K POLR2L POLR2M POLR3B POLR3C POLR3D POLR3E POLR3F POLR3G POLRMT POM121
POM121C POM121L2 POMGNT1 POMP POP4 POP7 POPDC1 POPDC1-AS1 POR PORCN PORCN-DT POU2F2 POU2F3 PPA2 PPAN PPARD PPARG PPARGC1A PPBPP2 PPCDC PPCS PPDPF PPEF1 PPFIA3 PPFIA4
PPFIBP2 PPHLN1 PPIA PPIAP68 PPIB PPIF PPIG PPIH PPIL3 PPIL4 PPIL6 PPIP5K2 PPM1A PPM1B PPM1D PPM1F PPM1G PPM1J PPM1K PPM1K-DT PPM1L PPM1M PPOX PPP1CA PPP1CB
PPP1CC PPP1R12A PPP1R12A-AS1 PPP1R12C PPP1R14B PPP1R14B-AS1 PPP1R15A PPP1R15B PPP1R16B PPP1R18 PPP1R21 PPP1R35 PPP1R37 PPP1R3B PPP1R3D PPP1R3E PPP1R3F PPP1R42 PPP1R8 PPP1R9B PPP2CA PPP2CB PPP2R1B PPP2R2A PPP2R3B
PPP2R5A PPP2R5B PPP2R5CP PPP3R1 PPP4C PPP4R1 PPP4R2 PPP4R3A PPP4R3B PPP4R3B-DT PPP5D1P PPP6C PPP6R1 PPP6R2 PPT2 PPT2-EGFL8 PRADC1 PRAG1 PRAME PRAME-AS PRCC PRCD PRCP PRDM1 PRDM10
PRDM10-DT PRDM16 PRDM4 PRDM8 PRDX1 PRDX2 PRDX4 PRDX5 PRECSIT PRELID3A PRELID3B PREP PREPL PREX1 PRICKLE1 PRICKLE2-AS3 PRICKLE3 PRICKLE4 PRIM1 PRIM2 PRIMPOL PRKAB2 PRKACA PRKAG1 PRKAG2
PRKAR1A PRKAR2B PRKCB PRKCD PRKCE PRKCH PRKCQ PRKCQ-AS1 PRKCSH PRKDC PRKN PRKRA PRKRIP1 PRMT1 PRMT2IP PRMT3 PRMT5 PRMT5-DT PRO1804 PROB1 PRORSD1P PROS1 PROSER1 PROSER3 PRPF18
PRPF31 PRPF4 PRPF40A PRPF40B PRR12 PRR14 PRR14L PRR29 PRR29-AS1 PRR3 PRR5L PRRC2A PRRC2B PRRC2C PRRG2 PRRT1 PRRT2 PRSS12 PRSS22 PRSS23 PRSS27 PRSS35 PRSS48 PRSS57 PRUNE1
PRXL2B PRXL2C PSAP PSCA PSD3 PSKH2 PSMA1 PSMA2 PSMA6 PSMB1 PSMB3 PSMB4 PSMB6 PSMB8 PSMB8-AS1 PSMB9 PSMC1 PSMC2 PSMC3 PSMC3IP PSMC4 PSMC5 PSMD1 PSMD11 PSMD12
PSMD13 PSMD14 PSMD14-DT PSMD3 PSMD4 PSMD5 PSMD6 PSMD7 PSMD7-DT PSMD8 PSMD9 PSME3 PSME4 PSMF1 PSMG2 PSMG3 PSMG3-AS1 PSPH PSTK PSTPIP1 PTBP1 PTBP3 PTCD1 PTDSS2 PTEN
PTENP1-AS PTGDS PTGER4 PTGR1 PTGR3 PTK2 PTK2B PTK6 PTK7 PTMA PTP4A1 PTPA PTPN1 PTPN12 PTPN18 PTPN21 PTPN22 PTPN6 PTPN7 PTPN9 PTPRA PTPRD PTPRE PTPRG PTPRH
PTPRU PTRHD1 PTTG1IP PTX3 PUDP PUF60 PUM1 PUM2 PUM3 PURA PUS1 PUS10 PUSL1 PVR PVT1 PWP1 PWWP2A PWWP3A PXDN PXK PXMP2 PXMP4 PXN PXN-AS1 PXT1
PXYLP1 PYCARD PYCR1 PYCR2 PYCR3 PYGB PYGO2 PYM1 PYROXD1 PYURF QARS1 QKI QRFP QRICH1 QRSL1 QSER1 QSOX1 QTGAL R3HCC1 R3HDM2-DT R3HDM4 RAB11A RAB11B RAB11B-AS1 RAB11FIP1
RAB11FIP3 RAB11FIP5 RAB13 RAB14 RAB1A RAB1B RAB20 RAB22A RAB23 RAB26 RAB27A RAB2A RAB2B RAB30 RAB30-DT RAB32 RAB34 RAB37 RAB3A RAB3D RAB3IL1 RAB40B RAB40C RAB43 RAB4B
RAB5B RAB5IF RAB7A RAB7B RABAC1 RABEPK RABGAP1 RABGGTA RABL2B RAC1 RAC2 RAC3 RACK1 RAD1 RAD17 RAD21 RAD21-AS1 RAD23A RAD23B RAD50 RAD51AP1 RAD51C RAD51D RAD52 RAD9A
RAD9B RADIL RAE1 RAG1 RAI1 RALA RALGAPA1 RALGAPB RALGDS RAMP1 RAN RANBP1 RANBP3 RANBP3-DT RANBP9 RAP1B RAP1GAP RAP1GAP2 RAP2A RAP2C RAP2C-AS1 RAPGEF1 RAPGEF3 RARA RARG
RARS1 RASA3 RASAL2 RASAL2-AS1 RASD1 RASGRF1 RASGRP2 RASGRP3 RASGRP4 RASIP1 RASSF1 RASSF2 RASSF3 RASSF3-AS1 RASSF5 RAVER2 RB1CC1 RBBP4 RBBP5 RBBP8 RBCK1 RBFA RBFOX2 RBIS RBKS
RBL1 RBL2 RBM10 RBM12 RBM14 RBM14-RBM4 RBM15 RBM15B RBM17 RBM19 RBM22 RBM25 RBM26 RBM26-AS1 RBM27 RBM27-POU4F3 RBM28 RBM33 RBM33-DT RBM34 RBM39 RBM45 RBM48 RBM4B RBM5
RBM6 RBMS1 RBMS2 RBMS3 RBMS3-AS3 RBP4 RBPJ RBPMS RBSN RBX1 RCAN1 RCBTB2 RCC1 RCC1L RCC2 RCCD1 RCE1 RCHY1 RCL1 RCN1 RCOR1 RCOR2 RCOR3 RCSD1 RDH10
RDH13 RDH5 RDUR RDX RECQL RECQL5 REEP3 REEP4 REEP5 REEP6 REL RELB RELT REPIN1 REPS1 RERE RERG REV1 REV3L REX1BD REXO2 REXO4 REXO5 RFC1 RFC2
RFC3 RFC4 RFESD RFFL RFK RFPL2 RFWD3 RFX1 RFX2 RFX2-AS1 RFX3 RFX8 RFXANK RGCC RGL2 RGMB RGMB-AS1 RGPD8 RGS1 RGS10 RGS14 RGS16 RGS18 RGS19 RGS2
RGS20 RGS3 RGS4 RGS5 RGS9 RHBDD2 RHBDD3 RHBDF1 RHBDF2 RHCE RHEB RHEX RHOB RHOBTB2 RHOBTB2-AS1 RHOBTB3 RHOC RHOF RHOG RHOQ RHOT1 RHOT2 RIBC1 RIC1 RICTOR
RIF1 RIGI RILP RIMS2 RIN1 RIN2 RIN3 RING1 RINT1 RIOK2 RIOX2 RIPK1 RIPK2 RIPK4 RLF RLIM RMC1 RMDN2 RMDN3 RMI1 RMI2 RMND1 RMND5A RMP24 RMRP
RN7SK RN7SKP11 RN7SKP192 RN7SL160P RN7SL181P RN7SL346P RN7SL444P RN7SL446P RN7SL454P RN7SL521P RN7SL525P RN7SL688P RN7SL692P RN7SL698P RN7SL736P RN7SL741P RN7SL832P RNA5S12 RNA5SP158 RNA5SP162 RNA5SP174 RNA5SP237 RNA5SP283 RNA5SP323 RNA5SP38
RNA5SP390 RNA5SP478 RNA5SP531 RNA5SP60 RNASE11 RNASE2 RNASE3 RNASEH1 RNASEH1-DT RNASEH2B RNASEH2C RND2 RND3 RNF114 RNF115 RNF125 RNF126 RNF130 RNF135 RNF138 RNF141 RNF144A RNF145 RNF146 RNF149
RNF152 RNF166 RNF168 RNF17 RNF185 RNF187 RNF19A RNF19B RNF212 RNF213-AS1 RNF214 RNF215 RNF216 RNF216-IT1 RNF216P1 RNF220 RNF227 RNF24 RNF43 RNF44 RNF5 RNF6 RNF7 RNH1 RNPC3-DT
RNU1-1 RNU1-38P RNU1-8P RNU2-17P RNU2-37P RNU4-2 RNU5B-1 RNU5D-1 RNU5E-1 RNU5E-6P RNU5F-7P RNU6-1 RNU6-112P RNU6-1177P RNU6-1213P RNU6-1262P RNU6-1276P RNU6-163P RNU6-293P RNU6-313P RNU6-369P RNU6-400P RNU6-409P RNU6-433P RNU6-709P
RNU6-797P RNU6-863P RNU6-883P RNU6-951P RNU6ATAC RNU6ATAC32P RNU7-1 RNU7-140P RNU7-27P RNVU1-19 RNVU1-2 RNVU1-21 RNVU1-23 RNVU1-26 RNVU1-27 RNVU1-28 RNVU1-2A RNVU1-31 RNVU1-4 RNY1 RNY1P11 RNY3 RNY4 RO60 ROBO1
ROBO3 ROCK2 ROM1 ROR1 ROR1-AS1 RORA-AS1 RP9 RP9P RPA3 RPAP1 RPAP3 RPEL1 RPGR RPH3AL RPL10 RPL10A RPL11 RPL13A RPL13P5 RPL15 RPL17 RPL17-C18orf32 RPL18 RPL18A RPL19
RPL21 RPL21P126 RPL22 RPL22L1 RPL23 RPL23A RPL23AP21 RPL23AP5 RPL23AP82 RPL24 RPL26 RPL26L1 RPL26L1-AS1 RPL27 RPL27A RPL29 RPL3 RPL30P12 RPL31 RPL31P43 RPL32 RPL32P3 RPL35 RPL35A RPL36
RPL36A RPL36A-HNRNPH2 RPL36P10 RPL37 RPL37A RPL37A-DT RPL38 RPL39 RPL4 RPL41 RPL5 RPL6 RPL7 RPL7A RPL7L1 RPL8 RPL9 RPLP0 RPLP0P12 RPLP1 RPLP2 RPLP2P4 RPN1 RPP14 RPP21
RPP30 RPP38 RPP38-DT RPP40 RPPH1 RPRD1B RPRM RPS10 RPS10-NUDT3 RPS11 RPS11P4 RPS12 RPS13 RPS14 RPS15 RPS15A RPS16 RPS17 RPS18 RPS19 RPS2 RPS20 RPS20P28 RPS20P29 RPS21
RPS21-DT RPS23 RPS24 RPS25 RPS26 RPS27 RPS27A RPS28 RPS29 RPS2P46 RPS3 RPS3A RPS4X RPS4XP16 RPS5 RPS5P5 RPS6 RPS6KA1 RPS6KA4 RPS6KA5 RPS6P17 RPS7 RPS8 RPS9 RPSA
RPSAP31 RPSAP46 RPTOR RRAGD RRBP1 RRM2B RRP1 RRP15 RRP1B RRP8 RRP9 RRS1 RRS1-DT RSAD1 RSAD2 RSBN1 RSBN1L RSF1 RSL1D1 RSPH3 RSRP1 RSU1 RTCB RTEL1 RTEL1-TNFRSF6B
RTF1 RTF2 RTL10 RTN4 RTN4IP1 RTN4R RTN4RL1 RTTN RUBCN RUBCNL RUFY1 RUFY2 RUFY4 RUNX2 RUNX3 RUSC1 RUSC2 RUSF1 RUSF1-DT RUVBL1 RUVBL1-AS1 RUVBL2 RWDD1 RWDD2A RWDD3
RWDD3-DT RXFP1 RXRA RXYLT1 RYR2 S100A1 S100A10 S100A11 S100A12 S100A13 S100A14 S100A16 S100A2 S100A3 S100A6 S100A8 S100B S100P S100PBP S1PR2 S1PR4 S1PR5 SAAL1 SACK1A SACK1D
SAE1 SALL1 SALL3 SAMD4A SAMD4B SANBR SAP30BP SAP30L SAP30L-AS1 SAPCD2 SAR1B SARAF SARS2 SASH3 SASS6 SAT1 SAT1-DT SATB1 SATB2 SATB2-AS1 SAXO2 SAXO5 SAXO6 SBDS SBF2-AS1
SBNO1 SBNO1-AS1 SBNO2 SCAANT1 SCAF1 SCAF11 SCAF8 SCAI SCAMP1 SCAMP1-AS1 SCAMP4 SCAND1 SCAND3 SCAND3-AS1 SCAP SCARB1 SCARB2 SCARNA16 SCARNA2 SCAT8 SCD SCFD1 SCG5 SCGB1C2 SCIRT
SCLT1 SCMH1 SCMH1-DT SCN1B SCN4B SCN8A SCO1 SCO2 SCRIB SCRN2 SCRT1 SCTR-AS1 SCUBE1-AS1 SCYL1 SCYL3 SDAD1 SDAD1P1 SDC1 SDC4 SDCBP2 SDCBP2-AS1 SDE2 SDF2 SDF4 SDHAF1
SDHAF2 SDHAF3 SDHB SDHC SDK1 SDK2 SDSL SEC11A SEC13 SEC14L1 SEC1P SEC22B SEC22C SEC23A SEC23A-AS1 SEC23B SEC23IP SEC24A SEC24B SEC24B-AS1 SEC24C SEC61A1 SEC61B SEC62 SECISBP2
SECISBP2L SEH1L SEL1L3 SELENOH SELENOM SELENOOLP SELL SELPLG SEMA3A SEMA3B SEMA3C SEMA3D SEMA3F SEMA3G SEMA4A SEMA4B SEMA4C SEMA6A SEMA6B SEMA7A SENP1 SENP3 SENP6 SEPHS1 SEPSECS
SEPTIN1 SEPTIN2 SEPTIN4-AS1 SEPTIN5 SEPTIN7P2 SEPTIN9 SERBP1 SERP1 SERPINB1 SERPINB7 SERPINB8 SERPINE1 SERPINE2 SERPINI1 SERTAD2 SERTAD3 SERTAD4 SESN2 SESN3 SETD1A SETD1B SETD2 SETD5 SETDB1 SETMAR
SEZ6L SF1 SF3A2 SF3A3 SF3B3 SF3B4 SF3B6 SFMBT1 SFMBT2 SFPQ SFR1 SFSWAP SFT2D1 SFT2D2 SFTA1P SFTA2 SFTPD SFXN5 SGF29 SGK1 SGK3 SGMS1 SGO2 SGPL1 SGTA
SH2B1 SH2B2 SH2B3 SH2D2A SH2D3C SH2D6 SH3BGRL SH3BGRL3 SH3BP1 SH3BP2 SH3BP4 SH3BP5 SH3BP5L SH3GL1 SH3GLB1 SH3GLB2 SH3KBP1 SH3PXD2A-AS1 SH3RF1 SH3RF2 SH3RF3 SH3TC1 SH3TC2-DT SH3YL1 SHANK1
SHARPIN SHB SHC1 SHC4 SHF SHH SHISA2 SHISA5 SHKBP1 SHLD1 SHMT2 SHOC1 SHOC2 SHQ1 SIAE SIAH1 SIAH2 SIDT2 SIGIRR SIGLEC15 SIGLEC6 SIGLECL1 SIK2 SIK3 SIKE1
SIL1 SIN3A SIN3B SIPA1L3 SIRPB1 SIRT5 SIRT6 SIRT7 SIVA1 SIX5 SKA3 SKI SKIC2 SKIC3 SKIC8 SKIDA1 SKIL SLA SLBP SLC10A3 SLC10A7 SLC11A2 SLC12A2 SLC12A2-DT SLC12A4
SLC12A5-AS1 SLC12A6 SLC12A8 SLC12A9 SLC14A1 SLC14A2 SLC15A4 SLC16A1 SLC16A3 SLC16A6 SLC19A1 SLC1A4 SLC1A5 SLC20A1 SLC20A2 SLC22A23 SLC22A4 SLC22A5 SLC23A2 SLC24A1 SLC24A2 SLC25A1 SLC25A10 SLC25A12 SLC25A19
SLC25A23 SLC25A25 SLC25A28 SLC25A29 SLC25A3 SLC25A30 SLC25A35 SLC25A37 SLC25A40 SLC25A42 SLC25A45 SLC25A46 SLC25A5 SLC25A5-AS1 SLC25A51 SLC25A53 SLC25A6 SLC26A11 SLC26A2 SLC26A6 SLC27A1 SLC27A5 SLC29A3 SLC2A1 SLC2A1-DT
SLC2A14 SLC2A3 SLC2A4 SLC2A4RG SLC2A5 SLC2A9 SLC2A9-AS1 SLC30A1 SLC30A5 SLC30A6 SLC30A6-DT SLC33A1 SLC33A2 SLC35A3 SLC35B1 SLC35B2 SLC35B3 SLC35B4 SLC35E2B SLC35F5 SLC35G2 SLC35H1 SLC36A1 SLC36A3 SLC36A4
SLC37A1 SLC37A2 SLC37A4 SLC38A1 SLC38A10 SLC38A12 SLC38A2 SLC38A2-AS1 SLC38A4-AS1 SLC38A5 SLC39A1 SLC39A10 SLC39A11 SLC39A13 SLC39A14 SLC39A3 SLC39A6 SLC39A8 SLC3A2 SLC41A1 SLC43A2 SLC43A3 SLC44A1 SLC46A3 SLC48A1
SLC4A1AP SLC4A2 SLC4A5 SLC50A1 SLC60A1 SLC61A1 SLC66A1 SLC66A2 SLC66A3 SLC67A1 SLC6A6 SLC6A8 SLC75A1 SLC7A11 SLC7A5 SLC7A5P1 SLC7A6 SLC7A7 SLC8A1 SLC9A1 SLC9A5 SLC9A6 SLC9A7 SLC9B1 SLCO3A1
SLCO4A1 SLF2 SLFN12 SLFN12L SLFN13 SLPI SLX4IP SLX9 SMAD2 SMAD3 SMAD3-AS1 SMAD5 SMAD6 SMAD7 SMARCA2 SMARCA4 SMARCAD1 SMARCAD1-DT SMARCC2 SMARCD1 SMARCD2 SMARCD3 SMARCE1 SMC1A SMC3
SMC4 SMCO4 SMG1P3 SMG6 SMG7 SMG7-AS1 SMG8 SMIM13 SMIM14 SMIM14-DT SMIM19 SMIM2-AS1 SMIM29 SMIM36 SMIM5 SMNDC1 SMPD1 SMPD2 SMPD4 SMPD4BP SMTN SMYD4 SNAI1 SNAI2 SNAP23
SNAP25 SNAP29 SNAP47 SNAP91 SNAPC2 SNAPC4 SNAPC5 SND1 SNF8 SNHG1 SNHG10 SNHG11 SNHG12 SNHG15 SNHG16 SNHG17 SNHG19 SNHG20 SNHG25 SNHG29 SNHG3 SNHG31 SNHG32 SNHG4 SNHG7
SNORA13 SNORA16A SNORA21 SNORA26 SNORA38 SNORA48 SNORA50C SNORA73A SNORA74C-1 SNORA78 SNORA80D SNORA84 SNORA9 SNORD101 SNORD104 SNORD105 SNORD118 SNORD12C SNORD15A SNORD1C SNORD25 SNORD26 SNORD27 SNORD3J SNORD3P1
SNORD42B SNORD43 SNORD48 SNORD54 SNORD55 SNORD58A SNORD58B SNORD59A SNORD60 SNORD95 SNRNP200 SNRNP27 SNRNP35 SNRNP70 SNRPA SNRPB SNRPB2 SNRPD1 SNRPD2 SNRPD3 SNRPE SNRPF SNRPF-DT SNRPN SNUPN
SNURF SNX10 SNX10-AS1 SNX12 SNX14 SNX15 SNX16 SNX17 SNX18 SNX19 SNX24 SNX25 SNX27 SNX3 SNX30 SNX30-DT SNX33 SNX5 SNX8 SNX9 SOBP SOCS2 SOCS2-AS1 SOCS3 SOCS4
SOCS5 SOD2 SON SORBS3 SORL1 SOS1 SOS2 SOX2-OT SP1 SP140L SP2 SP3 SP4 SP7 SPA17 SPACA6 SPAG1 SPAG5 SPAG7 SPAG9 SPART SPATA1 SPATA17 SPATA2 SPATA20
SPATA31G1 SPATA41 SPATA7 SPATC1 SPATC1L SPATS1 SPATS2 SPATS2L SPC25 SPCS2 SPECC1 SPEF1 SPEF2 SPESP1 SPG11 SPHK1 SPHK2 SPIDR SPIN1 SPIN2B SPIN4 SPINT2 SPIRE1 SPIRE2 SPMIP4
SPN SPNS1 SPNS2 SPOCD1 SPOCK1 SPOCK2 SPON2 SPOP SPP1 SPPL2B SPPL3 SPRED1 SPRED2 SPRED3 SPRTN SPRY1 SPRY2 SPRYD4 SPSB3 SPTB SPTBN4 SPTLC2 SQLE SQLE-DT SQSTM1
SRA1 SRBD1 SRCAP SRCAP-AS1 SRCIN1 SRD5A1 SREBF1 SREBF2 SREK1IP1 SRF SRFBP1 SRGAP1 SRGAP3 SRGN SRI SRP14 SRP14-DT SRP19 SRP54 SRP72 SRP72P2 SRP9 SRPK2P1 SRPRB SRRD
SRRM2 SRRM3 SRRM5 SRRT SRSF1 SRSF4 SRSF5 SRSF8 SRXN1 SS18 SSBP1 SSBP2 SSBP4 SSC4D SSC5D SSH1 SSH3 SSNA1 SSR4P1 SSRP1 SSU72-AS1 SSUH2 SSX2IP ST20 ST3GAL1
ST3GAL2 ST3GAL3 ST3GAL4 ST3GAL5 ST6GAL1 ST6GALNAC2 ST7L ST8SIA1 STAG1 STAG1-DT STAG2 STAG3L3 STAM STAM-DT STAM2 STAP1 STARD3 STARD6 STARD7 STAT1 STAT2 STAT3 STAT4-AS1 STAT6 STAU1
STAU2 STAU2-AS1 STC2 STEAP1 STEAP4 STIM1 STING1 STIP1 STK10 STK11 STK11IP STK17A STK24 STK32B STK32C STK35 STK38L STK4 STK4-DT STK40 STKLD1 STMN3 STMP1 STOML1 STPG1
STRA6 STRADA STRN4 STT3A STT3A-AS1 STT3B STUM STX10 STX11 STX16 STX16-NPEPL1 STX18 STX18-AS1 STX3 STX5-DT STX6 STX8 STXBP1 STXBP2 STXBP5 STXBP5-AS1 STXBP5L STYXL1 SUB1 SUCLG1
SUCLG2 SUCLG2-DT SUDS3 SUFU SUGCT SUGP2 SUGT1P3 SULF2 SUMF2 SUMO1 SUN1 SUOX SUPT20H SUPT4H1 SUPT5H SUPT6H SUPT7L SURF1 SURF4 SUSD1 SUZ12 SVIL SWSAP1 SYAP1 SYCE2
SYCE3 SYDE2 SYF2 SYMPK SYNC SYNCRIP SYNE1 SYNE3-AS1 SYNGAP1 SYNGR2 SYNJ1 SYNJ2 SYNM SYNPO SYNPO2 SYNPO2L-AS1 SYNPR SYNRG SYP SYT17 SYT5 SYT7 SYT8 SYT9-AS1 SYTL1
SYTL2 SYTL3 SYVN1 SZRD1 TAB1 TAB2 TACC1 TACC2 TACC3 TACO1 TADA1 TADA2B TADA3 TAF1 TAF11 TAF12 TAF15 TAF1C TAF2 TAF3 TAF4 TAF5 TAF5L TAF6 TAF7
TAF8 TAF9 TAF9B TAFA2 TAGLN2 TAL1 TAMM41 TANK TAOK1 TAOK3 TAP1 TAP2 TAPT1 TARBP2 TARS1 TARS2 TAS1R1 TASL TASOR TATDN1 TATDN2 TATDN3 TBC1D1 TBC1D10B TBC1D13
TBC1D14 TBC1D16 TBC1D17 TBC1D19 TBC1D2B TBC1D3P7 TBC1D4 TBC1D5 TBC1D8 TBC1D9B TBCB TBCCD1 TBCD TBCK TBKBP1 TBL1X TBL1XR1 TBL2 TBL3 TBPL1 TBX10 TBX21 TBX3 TBX6 TBXA2R
TBXAS1 TCEA1 TCEANC TCERG1 TCF12 TCF24 TCF3 TCF4 TCF7 TCF7L2 TCHP TCN1 TCP11L1 TCTN1 TCTN3 TDG TDP1 TDP2 TDRD3 TDRD7 TDRKH TDRKH-AS1 TEAD3 TEC TECPR2
TEDC1 TEFM TELO2 TEN1-CDK3 TENM3 TENM4-AS1 TENT4A TENT4B TEPSIN TERF1 TERF2 TESC TESMIN TESPA1 TET2 TET3 TEX10 TEX14 TEX2 TEX22 TEX26-AS2 TEX261 TEX28 TEX41 TEX48
TFAM TFAP2A TFAP2C TFAP4 TFCP2 TFDP1 TFE3 TFEB TFF1 TFPT TFRC TG TGFA TGFB1 TGFB3 TGFBI TGFBR2 TGIF1 TGILR TGM2 TGM5 TGOLN2 TGS1 THADA THAP10
THAP12 THAP2 THAP4 THAP9 THBS1 THBS3 THBS3-AS1 THBS4-AS1 THEM4 THEM6 THG1L THOC1 THOC5 THOC6 THSD4 THUMPD1 THUMPD3 THUMPD3-AS1 THYN1 TIA1 TICAM1 TICRR TIFA TIFAB TIGD2
TIGD5 TIMCC TIMM10 TIMM21 TIMM22 TIMM23B TIMM29 TIMM44 TIMM50 TIMMDC1 TIMP1 TIMP2 TINAGL1 TINF2 TIPARP TIPE1 TIPE2 TIPIN TIPRL TJP3 TK2 TKTL1 TLCD1 TLCD3B TLDC2
TLE1 TLE1-DT TLE3 TLE5 TLK1 TLK2 TLL2 TLN1 TLN2 TLNRD1 TLR1 TLR10 TLR4 TLR5 TLR6 TLR9 TM2D1 TM2D3 TM4SF1 TM4SF1-AS1 TM4SF19 TM7SF2 TM7SF3 TM9SF1 TM9SF3
TM9SF4 TMA16 TMBIM1 TMBIM4 TMBIM6 TMC1 TMC4 TMC6 TMC7 TMC8 TMCC2 TMCO6 TMED1 TMED2 TMED7 TMED7-TICAM2 TMEM101 TMEM105 TMEM106C TMEM114 TMEM116 TMEM117 TMEM120A TMEM120B TMEM121
TMEM121B TMEM123 TMEM123-DT TMEM126A TMEM127 TMEM128 TMEM129 TMEM134 TMEM138 TMEM143 TMEM144 TMEM147 TMEM147-AS1 TMEM150A TMEM154 TMEM160 TMEM161B TMEM161B-DT TMEM164 TMEM165 TMEM167B TMEM167B-DT TMEM170A TMEM170B TMEM179B
TMEM18 TMEM18-DT TMEM183A TMEM184A TMEM184B-AS1 TMEM187 TMEM198 TMEM205 TMEM222 TMEM229B TMEM230 TMEM232 TMEM234 TMEM242 TMEM243 TMEM248 TMEM250 TMEM256 TMEM259 TMEM266 TMEM267 TMEM268 TMEM33 TMEM37 TMEM39A
TMEM41A TMEM42 TMEM44 TMEM45A TMEM50B TMEM51 TMEM51-AS1 TMEM60 TMEM63A TMEM65 TMEM68 TMEM69 TMEM70 TMEM74B TMEM82 TMEM87A TMEM87B TMEM91 TMEM92 TMEM94 TMOD2 TMPO-AS1 TMPOP2 TMPRSS15 TMSB10
TMSB4X TMSB4XP4 TMT1B TMTC2 TMUB1 TMX2 TMX2-CTNND1 TMX4 TNC TNF TNFAIP1 TNFAIP3 TNFRSF10B TNFRSF10C TNFRSF12A TNFRSF14 TNFRSF19 TNFRSF1A TNFRSF21 TNFRSF8 TNFSF13 TNFSF13B TNFSF14 TNFSF9 TNIP1
TNIP2 TNK2 TNKS TNNT1 TNPO1 TNPO3 TNRC18 TNRC6A TNRC6B TNRC6C TNS3 TOB1 TOB1-AS1 TOB2 TOLLIP TOM1L2 TOMM20L TOMM22 TOMM40 TOMM40L TOMM5 TOMM6 TOMM70 TONSL TOP1
TOP3B TOR1A TOR1AIP1 TOR1B TOR2A TOR4A TOX4 TP53 TP53BP2 TP53I11 TP53I13 TP53I3 TP53INP2 TP53TG5 TPD52L2 TPGS1 TPGS2 TPI1 TPI1P2 TPK1 TPM1 TPM2 TPM3 TPM4 TPP1
TPR TPRA1 TPST2 TPT1 TRA2B TRABD TRADD TRAF1 TRAF2 TRAF3IP2-AS1 TRAF3IP3 TRAF4 TRAF6 TRAF7 TRAFD1 TRAIP TRAJ7 TRAM1 TRAPPC14 TRAPPC2B TRAPPC2L TRAPPC3 TRAPPC4 TRAPPC5 TRAPPC6B
TRAV10 TRAV36DV7 TRAV39 TRAV40 TRBV12-2 TRBV13 TRBV30 TRDMT1 TREM1 TRERF1 TREX1 TREX2 TRGV3 TRGV4 TRGV5 TRGV5P TRGV7 TRGV9 TRHDE TRIAP1 TRIB1 TRIB2 TRIB3 TRIM11 TRIM11-AS1
TRIM13 TRIM14 TRIM16 TRIM2 TRIM22 TRIM25 TRIM26 TRIM27 TRIM28 TRIM32 TRIM35 TRIM36 TRIM38 TRIM4 TRIM45 TRIM47 TRIM52 TRIM65 TRIM69 TRIM8 TRIOBP TRIP10 TRIP12 TRIP13 TRIP4
TRIR TRIT1 TRMT1 TRMT112 TRMT13 TRMT2A TRMT44 TRMU TRNAU1AP TRNT1 TRPC2 TRPC4 TRPC4AP TRPM2 TRPM7 TRPM8 TRPV2 TRPV3 TRUB1 TRUB2 TSC1 TSC22D1 TSC22D2 TSC22D3 TSC22D4
TSEN15 TSEN54 TSFM TSGA10 TSHR TSKU TSKU-AS1 TSLIG1 TSLIG3B TSLIG3C TSLP TSPAN1 TSPAN10 TSPAN14 TSPAN31 TSPAN4 TSPEAR-AS1 TSPOAP1 TSPOAP1-AS1 TSSC4 TSSK3 TSSK6 TST TSTD3 TTC13
TTC14 TTC14-DT TTC17 TTC19 TTC21B TTC24 TTC28-AS1 TTC31 TTC32 TTC33 TTC38 TTC39A TTC4 TTC41P TTC5 TTC7A TTC7B TTC9C TTF2 TTI1 TTI2 TTL TTLL1 TTLL11 TTLL3
TTLL4 TTLL7 TTPAL TTTY14 TTYH2 TTYH3 TUBA1B TUBA4A TUBB TUBB2A TUBB3 TUBB4B TUBB6 TUBB8P1 TUBD1 TUBGCP2 TUBGCP3 TUBGCP6 TUFM TUFT1 TUT1 TUT4 TVP23B TWF2 TWF2-DT
TWSG1 TWSG1-DT TXLNA TXN2 TXNDC11 TXNDC12 TXNDC15 TXNDC17 TXNDC5 TXNDC9 TXNIP TXNL1 TXNL4A TXNRD1 TXNRD2 TYMP TYMS TYRO3 TYSND1 TYW1 TYW2 TYW3 TYW5 TZMP1 U2AF2
U2SURP U2SURP-AS1 U47924.2 U62317.1 UACA UBA1 UBA2 UBA5 UBA52 UBA7 UBAC2 UBAC2-AS1 UBALD1 UBAP1 UBAP1L UBAP2L UBASH3B UBB UBC UBE2A UBE2B UBE2D3 UBE2D4 UBE2E1 UBE2E3
UBE2F UBE2F-SCLY UBE2G1 UBE2H UBE2I UBE2J2 UBE2K UBE2L3 UBE2L6 UBE2M UBE2N UBE2O UBE2Q1 UBE2Q2P1 UBE2R2 UBE2V1 UBE2V1P4 UBE2V1P7 UBE2V2 UBE2Z UBE3A UBE3B UBE3D UBE4B UBFD1
UBIAD1 UBL4A UBL7 UBL7-DT UBOX5 UBP1 UBQLN1 UBQLN1-AS1 UBQLN4 UBR4 UBR5 UBR7 UBTF UBXN1 UBXN2A UBXN2B UBXN6 UBXN7 UCHL3 UCHL5 UCKL1 UCN2 UCP2 UFC1 UFL1
UGCG UGP2 UHRF2 UIMC1 ULK2 ULK3 UMAD1 UMPS UNC119 UNC119B UNC13A UNC13D UNC45A UNC50 UNC93B1 UNKL UNKL-AS1 UPF1 UPF2 UPF3A UPK2 UPP1 UPP2 UQCC1 UQCC2
UQCC4 UQCC5 UQCC6 UQCR11 UQCRB UQCRB-AS1 UQCRC1 UQCRH UQCRQ URB1 URB2 URGCP URGCP-MRPS24 URM1 UROD UROS USB1 USE1 USF1 USF2 USF3 USH1G USHBP1 USO1 USP1
USP12 USP13 USP15 USP16 USP2 USP2-AS1 USP21 USP22 USP24 USP3 USP30 USP32 USP36 USP39 USP4 USP40 USP42 USP44 USP45 USP47 USP48 USP53 USP7 USP9X USPL1
UST UTP11 UTP15 UTP23 UTP3 UTP4 UTP6 UTRN UXT VAMP1 VAMP2 VARS1 VARS2 VASN VASP VAT1 VAV1 VAV2 VAV3 VCAM1 VCF2 VCP VDAC1 VDAC2 VEGFA
VEZF1 VGF VGLL4 VHL VILL VIM VIM-AS1 VIPR1 VIPR2 VIRMA VIRMA-DT VKORC1 VLDLR-AS1 VMA22 VMAC VMP1 VNN3P VPS13B VPS13B-DT VPS13C VPS13D VPS16 VPS18 VPS25 VPS26A
VPS28 VPS29 VPS33B VPS33B-DT VPS35 VPS35L VPS36 VPS37A VPS37B VPS37C VPS37D VPS4A VPS4B VPS51 VPS52 VPS72 VPS9D1 VRK1 VRK2 VRTN VSIG10 VSIG10L VSIR VSNL1 VSTM2L
VTA1 VTRNA1-1 VTRNA1-2 VWA7 VWA8 VWA8-AS1 WAC WARS1 WAS WASF1 WASHC2A WASHC2C WASHC2FP WASHC5 WBP11 WBP4 WDFY1 WDFY3 WDFY3-AS2 WDHD1 WDR11 WDR11-DT WDR18 WDR19 WDR24
WDR25 WDR26 WDR27 WDR31 WDR36 WDR37 WDR38 WDR41 WDR43 WDR44 WDR45B WDR47 WDR49 WDR5 WDR53 WDR5B WDR70 WDR73 WDR74 WDR82 WDR83 WDR83OS WDR87 WDR90 WDTC1
WEE1 WEE2-AS1 WHR1 WIPF1 WIZ WNK1 WNT10A WNT10B WNT2B WNT5A WRAP53 WSB1 WSB2 WT1-AS WTAP WWC2 WWOX WWTR1 XBP1 XDH XKR4-AS1 XKR6 XKR9 XPNPEP1 XPO1
XPO6 XPOT XPR1 XRCC2 XRCC3 XRCC5 XRRA1 XTBD1 XXYLT1 XXYLT1-AS1 XYLT1 YAF2 YAP1 YARS1 YARS2 YBEY YBX1 YDJC YIF1B YIPF1 YIPF2 YJU2 YJU2B YLPM1 YME1L1
YPEL1 YPEL5 YRDC YTHDC2 YTHDF3 YWHAE YWHAG YWHAH YWHAQ YWHAZ YY1 YY1AP1 Y_RNA Z82214.1 Z83839.2 Z93930.2 Z93930.3 Z95114.4 Z97205.1 Z97653.1 Z98752.4 Z99774.1 Z99943.1 ZAR1L ZBED1
ZBED11 ZBED3 ZBED3-AS1 ZBED4 ZBED5 ZBED5-AS1 ZBED8L ZBTB1 ZBTB11 ZBTB12 ZBTB14 ZBTB17 ZBTB18 ZBTB2 ZBTB20 ZBTB21 ZBTB25 ZBTB26 ZBTB3 ZBTB34 ZBTB35 ZBTB37 ZBTB38 ZBTB39 ZBTB4
ZBTB41 ZBTB44 ZBTB44-DT ZBTB45 ZBTB7A ZBTB7B ZBTB7C ZBTB9 ZC2HC1A ZC3H10 ZC3H12A ZC3H12D ZC3H13 ZC3H14 ZC3H15 ZC3H4 ZC3H6 ZC3H7B ZC3H8 ZC3HAV1 ZC3HC1 ZCCHC10 ZCCHC14 ZCCHC2 ZCCHC4
ZCCHC8 ZCWPW2 ZDHHC1 ZDHHC14 ZDHHC17 ZDHHC18 ZDHHC20 ZDHHC4 ZDHHC7 ZEB2 ZEB2-AS1 ZER1 ZFAND3 ZFAND3-DT ZFAND4 ZFAND5 ZFAND6 ZFAS1 ZFAT ZFC3H1 ZFHX4-AS1 ZFP36 ZFP36L1 ZFP37 ZFP62
ZFP64 ZFP91 ZFR ZFTRAF1 ZFX ZFX-AS1 ZFY ZFYVE21 ZFYVE9 ZGLP1 ZGPAT ZKSCAN1 ZKSCAN2 ZKSCAN2-DT ZKSCAN3 ZKSCAN4 ZKSCAN8 ZMAT3 ZMIZ1 ZMIZ1-AS1 ZMIZ2 ZMPSTE24 ZMYM2 ZMYM3 ZMYM4
ZMYM5 ZMYND10 ZMYND12 ZMYND8 ZNF101 ZNF106 ZNF114 ZNF133 ZNF141 ZNF143 ZNF143-AS1 ZNF148 ZNF16 ZNF165 ZNF174 ZNF175 ZNF185 ZNF195 ZNF20 ZNF202 ZNF205 ZNF212 ZNF213 ZNF213-AS1 ZNF217
ZNF219 ZNF22-AS1 ZNF221 ZNF23 ZNF230 ZNF234 ZNF236 ZNF25 ZNF25-DT ZNF250 ZNF251 ZNF260 ZNF263 ZNF267 ZNF268 ZNF271P ZNF274 ZNF276 ZNF276-AS1 ZNF277 ZNF280D ZNF3 ZNF316 ZNF318 ZNF319
ZNF321P ZNF326 ZNF329 ZNF333 ZNF335 ZNF34 ZNF341 ZNF341-AS1 ZNF343 ZNF350 ZNF354A ZNF383 ZNF384 ZNF385A ZNF391 ZNF395 ZNF397 ZNF398 ZNF407 ZNF407-AS1 ZNF408 ZNF41 ZNF423 ZNF425 ZNF436
ZNF436-AS1 ZNF438 ZNF44 ZNF442 ZNF446 ZNF451 ZNF460 ZNF461 ZNF467 ZNF474-AS1 ZNF475 ZNF48 ZNF484 ZNF487 ZNF490 ZNF491 ZNF492 ZNF503 ZNF503-AS2 ZNF506 ZNF507 ZNF511 ZNF511-PRAP1 ZNF516 ZNF516-AS1
ZNF516-DT ZNF517 ZNF518A ZNF521 ZNF532 ZNF547 ZNF554 ZNF555 ZNF557 ZNF558 ZNF561 ZNF561-AS1 ZNF564 ZNF569 ZNF570 ZNF574 ZNF575 ZNF576 ZNF577 ZNF579 ZNF580 ZNF581 ZNF584 ZNF585A ZNF585B
ZNF587B ZNF592 ZNF593 ZNF596 ZNF605 ZNF609 ZNF611 ZNF614 ZNF615 ZNF616 ZNF618 ZNF619 ZNF621 ZNF623 ZNF628 ZNF629 ZNF639 ZNF641 ZNF649 ZNF649-AS1 ZNF652 ZNF652-AS1 ZNF654 ZNF655 ZNF669
ZNF670 ZNF670-ZNF695 ZNF672 ZNF678 ZNF687 ZNF687-AS1 ZNF688 ZNF689 ZNF695 ZNF696 ZNF7 ZNF703 ZNF710 ZNF717 ZNF721 ZNF736 ZNF740 ZNF746 ZNF76 ZNF763 ZNF767P ZNF768 ZNF77 ZNF775 ZNF778
ZNF778-DT ZNF780A ZNF783 ZNF785 ZNF786 ZNF787 ZNF79 ZNF793 ZNF793-AS1 ZNF800 ZNF805 ZNF808 ZNF83 ZNF830 ZNF839 ZNF84 ZNF84-DT ZNF843 ZNF888 ZNF892 ZNF91 ZNFX1 ZNHIT1 ZNHIT2 ZNHIT6
ZNRD2 ZNRF1 ZNRF2 ZPLD1 ZPR1 ZSCAN16-AS1 ZSCAN18 ZSCAN20 ZSCAN21 ZSCAN26 ZSCAN30 ZSCAN31 ZSCAN32 ZSCAN9 ZSWIM1 ZSWIM3 ZSWIM4 ZSWIM6 ZWILCH ZYG11B ZYX ZZEF1 ZZZ3
